# TCF3 (transcription factor 3)

Organism: Homo sapiens
Source: ChEA3 tissue library, skin
Content: genes co-expressed with the factor in samples of this tissue

Co-expressed genes (300):
LLGL1, MTA1, TRIM28, SMARCB1, CARM1, SMARCD1, DBN1, KHSRP, DCAF15, FAM171A2, ZBTB12, STRN4, PTBP1, SPINDOC, PRRC2A, SF3A2, CBX2, FBXL19, PELP1, NACC1, ILF3, DAZAP1, RCOR2, RBM38, ARVCF,
B4GALNT4, PBX2, HIRA, CTB-50L17.10, NECTIN2, TEAD2, LPCAT1, CNOT3, SMARCA4, PRMT1, KCNQ2, CHERP, BAG6, CTXN1, SREBF2, CCAR2, LSM14B, SNRPA, CACNG7, EPHB4, HNRNPAB, MEX3A, HCFC1, FAM131B, BAHD1,
TTLL12, BSG, SMO, BTBD2, FIGNL2, CSNK1G2, SALL2, NIPSNAP1, NELFB, VARS1, PHF21B, SGTA, FGFBP3, LMNB2, PDZD4, CALM3, RHBDL3, WDR5, PSMD3, DHRS13, HNRNPUL1, BRSK2, POLD1, EHMT2, ATXN2L,
PLPPR3, GANAB, RNF44, TMEM121B, CELSR3, CAMKV, GLYR1, SCAF1, UBA1, MAGEL2, ANKRD13B, GRAMD1A, CDK16, PARD6A, CAD, SF3A1, GAL3ST3, NEURL4, DAG1, KLHL25, U2AF2, RABL6, SF1, KIFC1, CCDC177,
SYNGAP1, MAPK8IP1, DLG4, PRR36, QSOX2, TRAF7, MACROH2A2, RALY, SLC75A1, EFNA2, NKAIN1, BRSK1, AKAP1, YBX1, LMNB1, DDX54, HMGA1, NYAP1, HNRNPL, NDOR1, RAC3, LRIG1, RP5-1187M17.10, WDR6, REXO1,
MMP15, IGFBPL1, SSRP1, SRRT, ATXN7L3, IGFBP2, PLCB3, ZMYM3, DGKZ, PPM1G, SNAI3, ZIC2, SYMPK, CRMP1, KDM1A, ZNF423, YBX2, TMEFF1, LIG1, RBPMS2, EEF2, SHD, CRABP1, PHGDH, LARGE2,
LRRN1, CDH24, TUBB2B, PRKCSH, NLGN3, RTN4R, KIF5C, SCRIB, ALPL, MCM5, RBM15B, THOP1, TENM3, PTOV1, HRH3, ZSCAN1, GDF1, BCL2L12, TAF6, RAVER1, PDE9A, PTMS, GPC4, PCSK4, ZNF48,
FKBP8, RHOT2, ENTREP2, FSCN1, UBE2I, CPSF1, MID1IP1, BCL9, KIRREL2, SEPHS1, NLGN2, TKT, CENPVL1, RP11-141O19.1, NXPH2, NCLN, BOD1, MCM2, KLC2, ATP13A2, COL26A1, ZC3H18, PPP1R26, PODXL2, LAPTM4B,
EXTL3, CBS, CBX1, AXIN1, LL0XNC01-240C2.1, LONP1, PES1, HS6ST1, AGRN, USP5, ETV4, CACNG5, CARHSP1, TRAF4, ZNF787, SH2B2, WDR45B, PPP5C, RCC2, MTA2, ZMYND19, TRAP1, HNRNPUL2-BSCL2, GSK3A, UNC119B,
SYT3, ACIN1, LRP5, TMEM151B, TIMELESS, HSF1, PLCG1, CASKIN2, TOMM40, UPF1, N4BP3, PATZ1, PGAM1, ADGRL1, CEP131, OGDHL, LRFN4, PALM3, KLHDC3, SAFB, TMEM94, TMEM198, PPP2R1A, SENP3, MED24,
PHC1P1, DPYSL3, BTBD17, TMEM132A, SYT6, CPSF7, BCAR1, BCR, DTX3, SLC39A1, WFIKKN1, IGF2BP1, APP, JPH4, HIC2, ERBB2, SLC29A1, CHAF1A, FOXP4, INTS1, GTF2H4, DOT1L, PFN1, ZNF865, TELO2,
JPH3, ZNF653, HYOU1, GRIK5, KIF1A, ADAMTS7, MAZ, TMEM184B, SCAMP5, ARF3, MED25, FZR1, C16orf96, SEPTIN3, AP3D1, KCNH2, TOX3, PHC1, C19orf84, CBARP, RANBP3, SLC45A3, MED22, MPP2, SEPTIN9
